cellular response to cytochalasin B
Rattus norvegicus, Gene Ontology annotations

Any process that results in a change in state or activity of a cell (in terms of movement, secretion, enzyme production, gene expression, etc.) as a result of a cytochalasin B stimulus.

Identifier: GO:0072749
Parent terms: is a response to cytochalasin B; is a cellular response to nitrogen compound; is a cellular response to oxygen-containing compound
Aspect: biological process
Evidence codes: ISO sequence orthology

Genes annotated directly (1):
- Actb (actin, beta): involved in, ISO
